Organism: Homo sapiens
Source: Harmonizome dataset GO Biological Process Annotations 2023
Set type: biological process
Association: gene-biological process associations from curated gene annotations
Measurement: association by literature curation

Genes (6):
- CYLD (CYLD lysine 63 deubiquitinase)
- RNF34 (ring finger protein 34)
- MAP2K6 (mitogen-activated protein kinase kinase 6)
- TNFAIP3 (TNF alpha induced protein 3)
- ITCH (itchy E3 ubiquitin protein ligase)
- MAP3K7 (mitogen-activated protein kinase kinase kinase 7)

Gene set: nucleotide-binding domain, leucine rich repeat containing receptor signaling pathway
A series of molecular signals generated as a consequence of a nucleotide-binding domain, leucine rich repeat containing receptor (NLR) binding to one of its physiological ligands. NLRs are cytoplasmic receptors defined by their tripartite domain architecture that contains: a variable C-terminus, a middle nucleotide-binding domain, and a LRR domain that is variable in the repeats composition and number. The NLR signaling pathway begins with binding of a ligand to a NLR receptor and ends with regulation of a downstream cellular process. (Gene Ontology, GO_0035872)
Link: http://amigo.geneontology.org/amigo/term/GO_0035872
